Relations of Homo sapiens PDX1 in MSigDB transcription factor motif sets, through Pathway Commons

PDX1 controls expression of ACACA; ADAMTSL2; ADGRL2; ANGPT1; AQP9; ARID3B; ARMCX3; ARPP19; ARPP21; ATF7IP; ATOH7; ATP6AP1; BACH2; BAIAP2; BARHL2; BCL11A; BCL6; BDNF; BEND4; BHLHE22; BMI1; BMP4; C14orf39; C1orf122; C2CD5.
PDX1 controls expression of C2orf66; C8A; CACHD1; CASK; CBFA2T2; CCDC120; CCND1; CD274; CDC42EP3; CDKN2B; CELF4; CEP120; CHM; CLDN14; CLEC18C; CLEC4E; CLVS1; CNMD; CNTN5; COLCA1; CPLX2; CSRNP3; CTNND2; CTSK; CUX1.
PDX1 controls expression of DCN; DENND1B; DLL1; DMD; DNAI4; DNAJC10; DOCK1; DPF3; DPYD; DSG1; DYRK1A; EBF2; EFEMP1; EFNB1; EGR2; ELAVL4; ELOA; ELOVL6; EML3; EMP3; ENTPD5; EPC1; EPC2; EPHB6; EPYC.
PDX1 controls expression of EXPH5; FES; FEZF2; FGF6; FLI1; FOXN3; FOXO3; FRMD5; FUT8; GC; GDF7; GDNF; GNAI1; GOLGA2P5; GOLGA6A; GOLGA6L2; GOLT1A; GPR85; GSC; GSX1; H3-3B; HAPLN1; HAUS4; HESX1; HMGB2.
PDX1 controls expression of HNF1A; HOXB1; HOXB5; HOXB8; HOXD4; HRK; HSPB2; IGSF21; IL10; INPPL1; IP6K2; KCNA2; KLF3; KLF3-AS1; KLHL5; KRTAP15-1; KTN1; LEMD1; LIME1; LIX1; LMO1; LMO3; LOX; LPAR4; MAML3.
PDX1 controls expression of MBNL1; MED13; MEF2C; MEIS2; MIER1; MOS; MRPS18B; MTF1; MYH11; NDP; NEO1; NFIX; NONO; NPAS3; NR2E1; NR2F2; NRP1; NSMCE3; OCRL; OGN; OLFM1; OR2H1; OTP; OTX1; OTX2.
PDX1 controls expression of PAK1IP1; PALS1; PALS2; PCDHGB7; PDLIM5; PDZK1IP1; PELI2; PGBD3; PGM1; PHOX2B; PITX2; PLCD1; PLXNA2; PMEPA1; PNOC; POLR3GL; POT1; POU3F4; PPP1R10; PPP2R2A; PPP2R3A; PPP3CC; PRDM1; PRDM8; PTCHD4.
PDX1 controls expression of PURA; RAB5C; RALGDS; RAMP1; RASGRF1; RAX; RHOBTB1; RIMOC1; RNF14; RNF212; ROM1; SALL3; SAMD11; SEM1; SEMA6D; SESN2; SF3B4; SGIP1; SI; SIPA1; SLC10A2; SLC10A4; SLC20A1; SLC24A4; SLC26A7.
PDX1 controls expression of SLC35G2; SLC36A2; SLC39A14; SLC44A1; SLC9A9; SLITRK2; SLTM; SMARCA2; SMURF2; SNTG1; SNX6; SOBP; SOX4; SP8; SREBF2; SREK1; SRMS; SRSF7; SRSF8; STARD13; STK39; SYNCRIP; SYTL4; TAL2; TBCC.
PDX1 controls expression of TCEAL7; TCF12; TENM1; TENT4B; TEX47; TGIF1; TLE1; TLE4; TLX3; TMEM126B; TNMD; TNR; TPP1; TYRO3; UBALD2; UBR5; VSIG1; XYLT2; YRDC; ZFHX3; ZHX3; ZIC1; ZIC3; ZIC4.